regulation of blood coagulation
Gallus gallus, Gene Ontology annotations

Any process that modulates the frequency, rate or extent of blood coagulation.

Identifier: GO:0030193
Parent terms: is a regulation of response to external stimulus; is a regulation of coagulation; is a regulation of wound healing; is a regulation of hemostasis
Regulates: regulates blood coagulation
Child terms with annotated genes: positive regulation of blood coagulation (11); negative regulation of blood coagulation (14); regulation of fibrinolysis (4)
Aspect: biological process
Evidence codes: IEA electronic annotation

Genes annotated directly (3):
- CAV1 (caveolin 1): involved in, IEA
- EPHB2 (EPH receptor B2): involved in, IEA
- FOXA2 (forkhead box A2): involved in, IEA

Further genes annotated to more specific terms (25):
- ANO6 (anoctamin 6)
- C1QTNF1 (C1q and TNF related 1)
- CD36 (CD36 molecule)
- CD9 (CD9 molecule)
- CPB2 (carboxypeptidase B2)
- EMILIN2 (elastin microfibril interfacer 2)
- F2 (coagulation factor II, thrombin)
- F3 (coagulation factor III, tissue factor)
- FGA (fibrinogen alpha chain)
- FGB (fibrinogen beta chain)
- FGG (fibrinogen gamma chain)
- FGL1B (fibrinogen like 1B)
- HPSE (heparanase)
- HRG (histidine rich glycoprotein)
- KLKB1 (kallikrein B1)
- KNG1 (kininogen 1)
- LOC428593 (plasminogen-like)
- NFE2L2 (nuclear factor, erythroid 2 like 2)
- PLG (plasminogen)
- SERPINE2 (serpin family E member 2)
- SERPINF2 (serpin family F member 2)
- SH2B3 (SH2B adaptor protein 3)
- ST3GAL4 (ST3 beta-galactoside alpha-2,3-sialyltransferase 4)
- TFPI (tissue factor pathway inhibitor)
- THBS1 (thrombospondin 1)
